microRNA set: GO0031014 troponin t binding
Species: Homo sapiens
Database: miEAA, miRWalk GO mature

microRNAs (2):
hsa-miR-375-3p, hsa-miR-335-5p
